r3 part of dorsal cochlear nucleus
Mus musculus (genes given as human orthologs), Harmonizome dataset Allen Brain Atlas Adult Mouse Brain Tissue Gene Expression Profiles

Set type: tissue
Association: gene-tissue associations by differential expression of gene across tissues
Measurement: gene expression by in situ hybridization

High expression (1112):
ATAD2B, ING3, NUP210, CHGB, SYNRG, GLDN, ANAPC11, OCLN, SPATC1, NAALAD2, TMEM98, IGFBP7, ARHGEF19, DENND10, IGFBP2, POU2F3, TSEN54, SLC36A3, ADGRG4, SLC25A19, OOEP, CTNNA1, LSMEM1, DELE1, TXLNA,
PGGT1B, DTX2, WDSUB1, SGMS2, OSGIN1, F13A1, OCA2, P4HA2, ADCK2, CD28, LAPTM4A, ZUP1, CYP4F12, FADS3, MEX3A, PCGF1, MS4A3, TRPT1, MAD2L2, RASGRP4, C1QTNF5, BOLA3, NOL12, VEGFA, WDR86,
ADGRA2, CDH3, INCENP, C5orf52, RBM47, LPXN, TSPAN33, CLDN1, SMC1B, TPT1, XCL1, CDYL, PBXIP1, C15orf61, NPC2, ZNHIT6, TCN2, ZFP36L1, ICOS, KCNE2, C1orf115, ADAM2, STXBP3, PLAG1, C16orf90,
RNF207, ELMO3, POLD4, CXCR5, COX6B2, ESAM, SSH2, FZD4, RBP1, CHCT1, C1RL, DHDH, CUL5, CROT, MREG, TRPM3, SMC6, SLC46A1, ARMH3, CCDC117, PRELP, LPP, STK32B, YAE1, ABCA4,
LRRC8A, ALKBH5, PIEZO2, OR51B6, CD164, MR1, RDH5, CCR5, ATP6V0A2, CLDN2, LIM2, RFX2, ENTPD2, TAS2R40, SAXO2, NFYA, SLC25A20, CLEC12B, NAAA, BZW2, MUC6, MPPED2, PCF11, CNOT9, TMEM232,
DMC1, TAS2R14, ZDHHC5, MED12, SLC29A4, TAX1BP1, FBXW8, SSC4D, CYSRT1, COL4A6, SOS1, CA7, GGH, FAM234A, EDAR, XKR8, ECRG4, SYCE3, NOTCH2, TMEM26, CFAP206, CFAP263, RIBC2, KCNK18, ENPP2,
TRPV4, JMJD8, SYPL1, NRM, ANKS1A, SIRT5, TAS2R39, NPHP4, EZR, CD82, ESRP1, ADGRA3, FKBP7, HEMK1, FMN1, TMEM120A, AP5B1, TMEM154, AQP5, CIMIP5, LPAR4, CHST14, CAPRIN1, ZCCHC4, ETFRF1,
ANXA9, MORC1, SLC16A2, BORA, CCPG1, SCYL1, ECM2, F11R, MYO7A, GPR119, PSMD10, NDP, F5, SOX13, C2orf42, OTUD6B, ZCCHC8, SLC12A2, BMP6, C8B, BICC1, RTEL1, DMRT3, ACTR5, PRXL2C,
ZNF175, CARD9, GGACT, DAZ2, UNC13D, GOLGA1, TAX1BP3, ADGRF2P, SLC24A5, EPHX1, ZNF354C, EPN3, CTSC, ADGRF3, TBC1D7, CCR6, SMPDL3A, TPCN1, TMEM69, SH3BP1, HEPH, DHX29, NAF1, KLC3, SLC26A6,
NAGPA, GLIPR1L2, LRRC10B, MAGEB1, DGKK, PABIR1, CYP20A1, MDGA1, SFI1, UBE2D2, PRXL2A, MELTF, TRIM3, MMP14, STRA6, GNAT3, SH2D4B, WFDC2, NAT2, KAZALD1, SLC25A31, C1orf21, ACE, MGMT, ZNF317,
MIDEAS, TMEM39B, BFSP2, EHD4, LCP1, LRFN4, LDAF1, PGPEP1, BPHL, MYOM2, SORBS3, GPN2, COX4I2, CCL13, ARHGEF12, CAB39L, PLPPR1, NPR3, TEX13A, CAT, KIRREL1, DQX1, YAP1, RASSF9, KCNK7,
MTHFD1L, IL1A, COX7A1, CNN3, EMX2, ARMH1, ATOX1, ST7, MAFB, SOSTDC1, TEK, RAI2, CCDC63, SOAT1, TMEM95, MORC2, ID3, TMEM205, APEX2, PHLDB1, PEX10, FANCM, COL8A2, ELOA, RBM15B,
COL8A1, FADS1, BAX, TMEM120B, CYB561, LIF, MCRS1, MIF4GD, GRXCR2, IFNK, DHRS7, POMC, MYADM, PLA2G2F, APOM, XCR1, ZNF780A, RANBP10, ZNF717, PRLR, FOXJ1, C8orf82, SDF2L1, NIBAN2, SIL1,
ASPRV1, TK1, MRC2, TDRD9, COL9A3, BRD2, CGNL1, AMOTL2, SLC35G1, STEAP1, CFAP91, OLIG2, JHY, ZNF474, EEF1AKMT2, BUB1, CLEC16A, LPAR2, BAMBI, CEP295NL, TNFRSF17, INHBB, SKA1, TTR, FOLR1,
GNG5, ANGPT2, RHOT2, MRPS21, GAS6, TUBE1, SCNN1B, CYSLTR1, LCORL, FKBP14, ACTR6, SLC16A9, COL27A1, ERLIN2, SLC39A12, EPAS1, MATN3, CCNI, ALS2CL, A4GNT, FXYD1, DMGDH, ARHGAP33, NCAPD2, BCAM,
CKM, EIF2A, BDKRB1, MOXD1, WDR36, PCOLCE, ITPK1, TOR3A, C6orf136, CCDC54, PRR15, KRT18, HSPA5, DNAJC15, CKAP2, RPGRIP1, REX1BD, RABEP2, RTL4, STON1, LRRC1, NOL8, VWA5B1, AADACL4, HSD17B12,
DVL3, ST6GALNAC2, PAG1, NID2, SVEP1, ATP1B2, CASS4, FAF1, PARD3, RBMX, MAPK4, LRP2BP, CST9L, SLC25A30, LMX1B, DRC7, MYH14, PDX1, TBC1D22B, HIGD1B, HPGD, TBC1D1, TNS3, RASA4, INPP5B,
CDT1, IL6, ITGB8, TBC1D9, COG7, DAB2IP, DCTD, SERPINH1, COMMD7, KCTD14, SLC6A17, NMNAT2, ABCB8, EIF2AK2, FZD9, LIAT1, C5AR1, ESM1, MFRP, RNFT1, TMEM234, TMEM100, VARS2, FKBP9, CCDC126,
TMEM72, ACY3, SPARC, ZNF217, CWC22, TMC5, SPRYD4, TRIR, ACSM2A, OTX2, ZBTB7A, VCAM1, SNAPC4, TRPC7, GATA4, NUDT9, NRXN1, HES2, SLC22A14, ATP11A, RNF126, LRRC39, CUL2, CLIC6, PLA2G10,
TEAD1, PSORS1C2, POLE2, RNASET2, TMEM91, CRB2, SOD3, F2RL3, SCUBE3, CNTFR, NCKAP5, LPCAT2, VGLL3, NEDD1, SLC9A5, FBXL9P, CPNE3, IFNE, PSAP, CFAP53, SPRY1, OR52D1, SF3A1, XYLB, USP28,
ZNF174, CKB, TRMT9B, S1PR3, EMB, R3HCC1L, NAALADL1, CCDC85A, MXRA8, SPRR3, ISY1-RAB43, GSX1, SSPOP, CFAP65, CCDC157, FOXC1, STAP2, RADIL, WHRN, CD79A, RPAP2, ZHX2, SERPINB9, PCK1, FGD2,
BLNK, GJA8, FBN1, FBLN5, ACAA2, MAPKAPK2, GID8, LOC100652824, MCUR1, UBXN7, ZC3H4, ODAD1, CEP70, TBXAS1, MTUS1, SIK2, ATP7A, IBA57, TREML2, SLC4A5, NEMP1, XPO4, MPP7, PHLDB2, CCR3,
SPG11, CNOT1, ACAD8, CDC40, TEDC2, IL2RB, ANKRD40, RBM38, AIFM3, SLC19A1, LRRK1, DUSP13B, DRC5, DAAM2, TBC1D2B, FAM120A, WLS, ITGA6, NPAT, NCR1, GSTM5, SLC13A4, PHACTR2, SEMA3B, OR6K2,
ASIC1, CDH17, HIGD2A, SYNE2, USP35, KLRB1, CCL20, SUSD6, HNRNPA2B1, LRRC32, TAS2R41, EDARADD, PICALM, CTSV, SLCO4A1, MGAT3, TSPAN9, PCNX4, ACACB, S100A8, VEGFC, SUV39H2, VSIG10, GRIN2C, CEMIP,
PAICS, CLU, HEY2, KL, CCDC171, BNC1, TMEM177, GPRC5C, IL22RA1, PSMD12, FOXP3, CD200R1L, FUNDC2, PLBD1, CYTL1, CENPU, DCST1, ENPEP, ZNF488, ETV2, STEAP4, XKR5, METTL23, ARL11, CD74,
PPM1B, FCER1A, GFM2, TIMP3, MSANTD4, ANXA5, STYK1, AAR2, LRRC26, CTBS, ALOX5AP, HIF3A, ZP1, C9orf78, TP53INP2, ZNF691, NSUN5, FABP2, FKBP5, MMS19, LEMD2, HSF2, UBE2F, ID1, PLA2G7,
RNH1, NFE2, H1-2, HOXA9, CNPY1, SHROOM4, KCNJ10, RGS1, IL6ST, ARL3, ITGB2, SYVN1, DYNLRB2, EPX, GPR45, TAF4B, ACER2, TSSK3, DDX60, ERCC6L, PHF23, GCM1, DNAJC19, STARD13, ARRB1,
EDF1, F2, ASB2, PDIA4, KDM6A, ZNF627, CD226, KYNU, TAF6, USP2, UBE2A, SLC7A10, LKAAEAR1, POMGNT1, SDF2, DUSP29, ZNF638, MRPL17, ACOX2, PPP2R1B, CRTAP, HIC1, ADORA2B, ESPNL, ELOVL5,
BRD10, TTLL3, ETNK2, TRAF2, HOMER3, KRT4, SLC37A2, ASTN2, MYBBP1A, NTN4, C5orf15, P2RY13, SLC22A8, SRGAP2, TOB1, ANKIB1, LRP5, FGF6, SPATS2, NREP, TRNAU1AP, S100A1, ANKAR, ZNF605, NELL1,
ERBB3, SLC5A6, GEN1, TIFA, MRGPRX3, UNC13C, NOBOX, TNK1, CFAP57, TRIML1, IGF2BP2, PHF3, MTHFR, HIPK1, KY, COBLL1, TNFSF12, OR51T1, BCAT2, PAFAH2, NABP2, LGMN, SUCLG2, MZB1, FAAP20,
CFAP54, LGALS3, PTAFR, MRPL13, TCAIM, TTC24, DUSP5, GOLIM4, C12orf60, COLEC12, LEPR, RPL18A, SDR9C7, TNR, ALDH7A1, GRID2, NPL, FRMPD1, SOWAHB, ERBIN, MLLT1, CYP2F1, JPT2, SLC39A13, TMEM174,
CHD7, C11orf97, FAM78A, GCKR, HOXB9, PATL1, SH2B1, MORC4, CXorf65, SLAIN2, PPP1R1B, UQCR11, RIMKLA, VASN, CLCA1, HP, ETS1, BMPR1A, ADAMTSL5, ZC3H12B, EFS, DPF3, OTUD7B, TERT, SPATA18,
ACKR5, SNAI1, ZNF473, MMP24, TOR1AIP1, VWA3A, OR1N2, GSX2, ADRB2, GXYLT1, MANSC4, ATP2A3, DIPK1C, CDC42BPA, TP53BP2, KIF1C, NRROS, PLSCR4, RNASE6, WDR76, PROSER1, TMC8, DDAH2, ITGB5, NRTN,
ZSWIM7, BCAR3, DYNC2LI1, LRRC14, SYNDIG1, CBX4, TNFRSF1A, MOK, ABHD3, SLC22A4, SPMIP8, TSPAN8, CNNM3, KRT6B, HMGCS2, ADAMTS12, FADS6, CYYR1, CFAP126, CFAP298, NFIC, AZGP1, FOXR2, GNPDA1, ALDH2,
DRC9, IQSEC3, ZBTB46, BRPF1, KANSL3, FAM117A, THYN1, ST3GAL2, NUDT21, ZNF687, RPTN, CNKSR3, RHBDF2, KLF2, PDZRN4, COL4A4, CDKN3, PIPOX, LOC100507656, REC8, CHST4, RPS6KA1, SREBF1, CEP76, WFIKKN2,
SMC3, NRARP, SPINT2, TNS4, CENPH, CEP128, IGLON5, NWD1, PRKCD, HDAC1, EFEMP2, COL4A5, ASCC2, STK17B, CCDC14, CLEC6A, FOXH1, CDH15, GYS1, DHX34, RGSL1, NBR1, FBXL13, TCIM, GPR150,
FAM219B, TREH, DPCD, CHDH, SLC26A2, DLX5, OTOG, ZKSCAN3, BCL6, SYNE1, NEUROD1, PSD2, CPED1, CHRNA9, ITPRIPL2, AQP4, TMEM108, NQO2, CFAP96, SAP130, POLR3E, CASQ2, SLC7A8, ACKR4, FAM107A,
RAPGEF3, PTPRB, VAT1L, GNG13, ALS2, LURAP1, SIRT3, PRPS2, SFXN5, SLC25A16, BRF1, CCR1, IZUMO1, SLC16A11, RAD23A, IL11RA, LYRM9, OR51S1, THSD7A, IL25, AOX1, BAHCC1, AQP1, ZIC1, SLC12A4,
ZBTB26, NUP42, PPP1R13B, PHPT1, MAX, HSPA12B, TAS1R2, JMJD6, ODAD4, TMEM186, ADAM21, TTC21A, VAX2, ATP5MG, ENG, NLE1, PRR32, ATL3, AXL, MYBPC1, ITPRIPL1, SLC31A1, TRPC4AP, MYCT1, OXSM,
MMUT, PLA2G2D, HMCES, ABCA8, BLVRB, PCDHGA8, ELK3, EFEMP1, FOXD3, ELF2, RMND1, POU2F1, BBOF1, HPS4, FADS2, FILIP1L, MESP2, AK3, WDR54, SLC6A20, TAF1C, DNAH7, SPATA3, COX11, PPFIBP2,
DBI, CHN2, MYOF, NINJ1, IL13, CCDC60, DCUN1D1, UBXN10, OR52J3, C19orf67, GM2A, NOL10, IL16, FMO4, SGK1, ETV1, LRRC59, TAS2R46, LCOR, PPP1R10, FGD4, CDK5RAP2, PDLIM4, C14orf93, TMC7,
DOK3, BNIP5, MPP3, KCNC1, TRMT5, DNM3, ZNF521, SPMIP10, CBLN1, MMP2, ARAP1, CRYZ, ITGA1, CSRNP2, PTAR1, CD177, CACFD1, CMIP, ZFYVE19, TRAM1, PLCB3, ANAPC13, CADM3, ACADVL, DVL2,
PPARG, ATP6V1G3, TP63, LYSMD3, SFTPA1, PYCR3, ZDHHC23, POLR1B, NNMT, TTLL5, KCNE4, ADGRE1, PAX9, FURIN, SLC35D1, MICALL1, PSPC1, HIPK3, PCBD2, LY6G6C, CD9, GEMIN6, SASH1, ECH1, TCF23,
KIRREL3, GLTP, RBM8A, MS4A1, SON, MALT1, ELOVL7, PRRG3, YIPF6, CORO2B, HOGA1, CDKN1A, KYAT3, LIFR, DNM1, TAS2R1, GALNT11, KLHDC7A, NXNL1, RYR1, TTC28, SCX, CPXCR1, WWC2, LTF,
PALS1, ZNF12, LRAT, MYOD1, F9, ZNF219, GUCD1, NEU1, OSM, RSPH6A, PITPNM1, RAB19

Low expression (489):
GJB3, NXPH2, CASP6, SPMAP2, SH3YL1, ZNF286A, DCC, FOXA1, GNG4, RBBP9, EFCC1, FGF23, ENTPD8, PTPN1, MS4A8, RHBDL2, DLX6, FCRL5, VEZF1, DCX, SACK1B, GPR55, LIX1, SLC25A29, GPER1,
SNCAIP, VIP, ALDH3B1, CDK15, HELT, NFKB2, LYPD8, NPY, SPACA7, TXNDC17, CHAC1, SEMA3C, HJV, UBE2G2, SOX12, OR51I2, TMEM79, LRRC19, ADAMTS13, ADAMTS9, MTX2, ALX3, POLA1, MYH13, PLAUR,
EPHA7, RGS9, PCDHA11, EDN2, CNN2, CEP68, HPF1, UTS2B, ORMDL1, CYB561D1, ZNF407, ZFP1, CWH43, PKD1L1, EFNA4, ADGRF1, NGB, SEC61B, NHLH1, PLIN2, LRRC10, GNB1L, CEMIP2, PILRA, CHFR,
CLSPN, PARVB, IL1RN, PCDHA5, CACNA1B, HOXC8, LAMA4, LRRC63, GPR83, SENP7, SACK1F, GDPD3, NOD1, DICER1, KISS1, CIDEA, CFAP20DC, SAP18, PCDH19, KBTBD4, CACNG1, STARD3NL, GNGT2, CENPM, TACR1,
SEMA4D, CNTN1, SYNPR, PCDHA3, WDR72, VDR, SAG, BORCS5, CALCR, TRAF7, IFT140, PSD, YBEY, ZNF43, HSF2BP, CD46, XPNPEP1, FAM216A, PAX7, PTPRO, IL10, DGUOK, EPB41L4B, RBM22, PRKG2,
CNGB3, SDF4, PAXX, ENC1, C1QTNF6, SMNDC1, VAMP2, CA3, NCOA5, OPRM1, FUBP3, DUSP7, RBM12B, PRG3, NPHP1, GMPR, PIK3R5, EXOSC10, ZNF628, KRT17, GSPT2, TMEM131L, MED1, FZD10, SRSF3,
TSLP, DONSON, KCTD16, GPD2, AFF4, NFRKB, GABRR2, QRICH2, FAT3, RNASE9, RTL1, MRTFA, FAM169A, CD79B, ITGA11, GALNT5, AFM, OR1Q1, RUNX2, BCL10, PCDHA1, DOK2, LIMS2, FBXO25, ZFR2,
BLOC1S2, GALR2, HOXC11, LRRC15, HSD17B6, BPIFB3, ESR1, TMEFF2, GFRA3, LSM12, FAM120C, FAM76A, SEMA4B, LZTS3, GPS1, MECP2, PRMT1, RDH16, RASAL1, GGCX, ZDHHC17, ABI2, TRPV1, VCPKMT, CHMP1B,
CHSY1, SETD1A, NR5A1, CCNC, GPC5, NDC1, FUT7, MRGPRE, SCN2A, BIRC6, PPP6C, NEIL1, SLCO4C1, PCDHA9, PTP4A1, CDH10, OR6N1, OBI1, ASB7, EMD, TCF3, SREK1, TRIM50, SPRN, FBXO10,
NXPH1, HDGFL3, ZNF512B, YLPM1, KAT7, ZNF804B, ZNF846, ANAPC7, KIDINS220, ARNT2, CTNS, ASF1A, AVPR1A, PNMA5, AK2, GRB2, TPO, METTL27, FOXJ2, SMARCA4, RPTOR, RHOV, DENND3, ICA1L, HPCAL4,
LNPK, HMMR, BRD1, CDH13, RERG, NEIL2, PRRC2B, TFR2, CDCA4, RASGEF1A, CRB1, TMPRSS7, GRM7, PNRC1, SSBP4, P4HTM, CALCB, PCDHA4, FBXW11, DENND1A, JCAD, RTKN2, ADAM17, PHKA1, GPR17,
SLC1A4, KCND1, PIAS4, TOR2A, UBE2E3, PGAM5, PCNP, TET2, MMD2, MOSPD3, TTC7A, SMURF2, ZFP57, MID2, CEP170, USP21, UNC13A, GPALPP1, XIAP, LMOD3, INTU, ZNF281, TAC3, SMYD3, SIRT1,
SORCS1, NEUROG3, ZMYM2, RPS6KA4, RAB26, TFE3, WWP2, ULK3, UBE2Q2, MED11, PYCR2, SHOC2, MFSD1, TYW3, RXFP3, VAPA, ZNF773, SLC25A14, CCDC51, SPRED3, HUNK, SNRPD3, NTSR1, LMLN, SFT2D1,
AATF, ALOXE3, C19orf81, LIMCH1, RAPSN, BCR, PKIA, CGA, C10orf90, VSTM2B, JPT1, IPO9, ZBTB1, KCNJ2, RIC3, WRNIP1, NR2E1, TLL2, ERN2, DHX9, NSD3, CGGBP1, AGO2, HMGXB3, KATNAL1,
ADGRG6, ATP2B4, ZFYVE16, FNDC9, GRN, MVD, KEAP1, UBALD1, HSPA1L, THAP4, TYR, PLXNA3, NR0B1, GPR107, FTMT, UPF3B, MRM2, MEOX2, NT5C, HAUS6, PRKAR2B, CARTPT, NTSR2, NUP205, PPEF1,
LRFN3, GARNL3, TWNK, FAM81B, SH3GLB2, KEL, ESYT3, OGFOD1, USP14, GATA1, PTPRG, HSPA13, SUSD2, ANKRA2, PTPN20, OLFM2, ZNF76, BICD2, SCN4A, PKMYT1, AKNAD1, KCNH7, ASNSD1, FCER2, LRRC72,
GNAO1, PDPK1, ARL16, TRIT1, EPHB6, PCDHA10, TFAP2C, SEMA4F, JAG2, TENT5A, RTF1, LOC100505767, AKT1S1, ERP44, CLCN2, ATPAF2, SIM2, MPZL1, SALL1, ZSCAN21, CPSF4L, CCT6A, ARVCF, TDRD1, CLCA4,
BANK1, USP27X, PPP1R35, NR2C2, DNAJB7, SRSF1, MYEF2, SMARCA1, C15orf40, TANC2, STX6, ZCCHC18, UFL1, KISS1R, STX1A, SPATS2L, SETBP1, NPTX2, MFSD2A, HPX, SPOCK3, GALNS, SLF2, CD300LD, TNFSF15,
RAB3GAP1, MAGOHB, ROBO1, OSTM1, RNF111, TP53BP1, TNFRSF14, SPPL3, FECH, ADH5, TRA2B, COMMD1, DCP1B, RAB2A, ZMYM6, POLR2C, ZNF839, ANKRD27, BTNL9, DPYS, CRYL1, N4BP1, RNPEP, SHISA9, RPS6KL1,
NOPCHAP1, GABRQ, TSPAN15, NT5C1B, MRPL50, SLC5A12, DERA, PALM3, GSTO2, RASGRP2, VAMP5, KMT2E, LRP1B, GOLT1B
